sternebra
Mus musculus, Alliance of Genome Resources curated wild-type expression

Identifier: EMAPA:18724
Parent terms: is a bone; part of sternum
Aspect: anatomical structure

Genes expressed here (5):
- Rpl29 (ribosomal protein L29): (TS26, RNA in situ) PMID:10964519
- Tagln2 (transgelin 2): (TS26, RNA in situ) PMID:12049783
- Runx2 (runt related transcription factor 2): (TS24, RNA in situ) PMID:9182762
- Bmp5 (bone morphogenetic protein 5): (TS23, RNA in situ) PMID:9475750
- Fgfr2 (fibroblast growth factor receptor 2): (TS26, RNA in situ) PMID:11274405
